Relations of Homo sapiens EBF2 in MSigDB transcription factor motif sets, through Pathway Commons

EBF2 controls expression of AAMP; ABI3; ABR; ADAMTS4; ADAMTSL2; ADCY4; ADCYAP1; ADGRB2; ADRB1; AIFM3; AKAP12; ALKBH6; ALOX12B; ANXA9; APBA1; APH1A; ARID1A; ARL4C; ARMCX3; ATF5; ATP1A1; ATP2B3; AXL; BAHD1; BANP.
EBF2 controls expression of BAZ2A; BCL9L; BCOR; BMP4; C1QL1; C1QTNF1; C1orf122; C1orf21; C1orf54; C2CD2L; C2orf69; C6orf62; CA10; CA2; CA7; CACNA1I; CALM1; CBX6; CCDC8; CCNO; CD248; CD72; CD79B; CDC20B; CDON.
EBF2 controls expression of CHAT; CHCHD7; CHD5; CHL1; CHRDL1; CKM; CLDN15; CLEC18C; CLVS1; CNTD1; CNTN2; COA3; COL11A2; COL18A1; COL23A1; CTDSPL2; CYB561D1; CYTH3; DAB1; DDR1; DLL4; DLX1; DMPK; DNAJC22; DPF1.
EBF2 controls expression of DPYSL5; DTX3; DUSP22; DUSP4; ECM2; EFCAB5; EFS; EGR1; ELAVL3; ELK3; ELL2; ENPP2; EPB41L4B; EPHB3; EPN3; ERC1; ESAM; ETV4; ETV6; FAXC; FBXL19; FBXO11; FCHSD2; FCRLA; FERMT3.
EBF2 controls expression of FGF11; FKBP2; FLT1; FN1; FOXJ2; FSTL3; GASK1B; GCNT2; GGNBP2; GIPC3; GIT1; GJC1; GLI1; GNAO1; GNB2; GNGT2; GPM6B; GREM1; GRIK1; GRIK3; GRIN2D; GRK5; GRM7; H1-0; H3-3B.
EBF2 controls expression of HAPSTR1; HBEGF; HCST; HEBP2; HIC2; HOXA11; HOXA6; HOXC10; HPCA; HR; HS3ST2; HS3ST4; ICA1; ICAM1; IGF2R; IL11; IL4I1; JARID2; KCND1; KDM3B; KDM4A; KIF19; KLF10; KMT2A; KTN1.
EBF2 controls expression of LASP1; LHX2; LIMK2; LIN28A; LPP; LRFN3; LRIT3; LRP1; LRP8; LRRC20; LRRTM3; LUC7L2; MADCAM1; MAG; MAGED2; MAGEL2; MAP4; MAPKAP1; MDGA1; MECOM; MEIS2; MGAT4C; MLLT6; MMP1; MPST.
EBF2 controls expression of MTMR14; MTSS1; MTX1; MYO19; MYOZ1; NCDN; NDFIP1; NDUFS2; NEO1; NEUROD2; NF2; NFKBIA; NFKBID; NR2E1; NRN1L; NUP62; OPA3; OPCML; P4HTM; PARP2; PATZ1; PAX2; PCBP4; PCGF2; PCYT1B.
EBF2 controls expression of PDAP1; PDGFC; PDZRN4; PIAS1; PIGW; PLAG1; PLEKHA6; PLEKHG2; PLPP5; PLXDC2; PNKD; POGK; POU2AF1; PPFIA2; PPM1N; PPP3CB; PRDM10; PRDM12; PRG4; PRPF38B; PRR14; PRRC2A; PRRX1; PSME3; PTAFR.
EBF2 controls expression of PTH2; PTHLH; PTMA; PTMS; RAB10; RAB34; RAB39A; RAPGEFL1; RBM10; REEP6; REPIN1; RGS3; RHOG; RHOQ; RNF43; RNF44; ROBO3; ROGDI; RUNX1T1; SBF2; SCG3; SDCCAG8; SEL1L3; SEPTIN9; SFRP2.
EBF2 controls expression of SGK2; SH3TC2; SLC25A14; SLC25A28; SLC30A5; SLC41A1; SLC9A6; SMARCE1; SMPD3; SNCB; SNX13; SORBS3; SP3; SP4; SPATC1L; SPIB; SPPL2C; SSH2; ST3GAL2; ST8SIA4; STAG2; STARD13; STC2; STEAP3; STIM2.
EBF2 controls expression of SYTL2; TBX21; TFIP11; TFR2; THBS3; THRA; TIAM1; TLNRD1; TMEM132E-DT; TMEM182; TMEM187; TMEM255A; TMEM59L; TNIP1; TNKS1BP1; TNNT3; TNS2; TOM1L1; TPM1; TRAF4; TRIB2; TRIM29; TRIM55; TRIM8; TRMT112.
EBF2 controls expression of TST; TTYH1; TXLNG; UBAP1; UBE2N; UBTF; UNG; UPF3B; UQCC2; VASP; VAT1; WDR13; WNT7B; YRDC; ZBTB9; ZDHHC14; ZEB2; ZFAND3; ZNF232; ZNF436; ZNF575; ZNF593; ZPR1.
EBF2 has its expression controlled by CEBPA; CUX1; DBP; FOXA1; FOXF2; FOXJ1; FOXM1; FOXO4; GFI1; HAND1; HNF1A; HNF4A; HOXA9; JUN; KLF12; LEF1; LHX3; MEIS1; MSX1; MYOG; NF1; NFE2L1; ONECUT1; PAX4; PBX1.
EBF2 has its expression controlled by PCBP1; PDX1; POU1F1; POU2F1; PRRX2; RFX1; RXRA; RXRB; SRY; STAT5A; TCF4; TEF; VDR; ZEB1.